Organism: Mus musculus
Source: Enrichr library KOMP2 Mouse Phenotypes 2022
Set type: genes associated with a phenotype
Resource: https://www.mousephenotype.org/

Genes (160):
Mpzl2, Sorl1, Tent5a, Faf1, Kcnb1, Cacna2d2, Itsn1, Ctsa, Gpr33, Myo6, Prdm4, Hexb, Sack1g, Arl6ip1, Elavl4, Stxbp5, Usp22, Th, Sirt4, Chrdl1, Lepr, Arvcf, Hip1, Armh4, Gpbp1,
Prepl, Gde1, Baiap2l2, Cldn11, Sema3f, Gsk3a, Nnt, Nab2, Ube3c, Mettl5, Plcb4, Esyt1, Tmem63a, Kcne1, Slc38a10, Rccd1, Bean1, Shank1, Setmar, Grin3b, Trpc3, Hsd17b4, Cyb561, Cd300a, Psmc2,
Scn4b, Tox2, Lefty1, Cyba, Pcdh10, Cyp19a1, Dapk1, Mecr, Nptn, Hcn1, Rgl3, Stx6, Ccr2, Gpd1, Npr2, Hoxa2, Strbp, Fgf22, Slc6a2, Agl, Babam2, Stat1, Frmd6, Bpnt2, Stk3,
Lrrk1, Rnf10, Smoc1, Slc4a10, Rabgap1, Ap3b2, Nsun2, Bscl2, Nrros, Tfrc, Tmem51, Epg5, Slc41a3, Svop, Pias2, Gbx1, Sez6l, Ndrg4, Elmod2, Bbs5, Marco, Ndrg1, Mpz, Clstn3, P2rx5,
Elmod1, Hmx3, Cmas, Pnpt1, Sox14, Pde1a, Barx2, Hbp1, Snapc1, Hmox2, Golt1b, Fbn2, Gpr22, Nacc2, Gosr2, Cdh23, Cacna1b, Sirt3, Ppp4r3b, Tnks, Gal3st1, Frrs1l, Inhbb, Lyn, Atn1,
Ky, Arl4a, Uhrf1, Aspa, Ppfia2, Ndufa10, Gria1, Setdb2, Usp31, Ngfr, Hhatl, Vps35, Plcz1, Txlna, Syt4, Nrxn2, Tpo, Hells, Rnf7, Gpr156, Kcnma1, Zscan5b, Pbrm1, Smyd5, Arpc5l,
Mfn2, Adcy1, Mysm1, Micu1, Pparg, Ube2b, Acbd5, Emc10, Trim39, Tnfrsf11b

Gene list: Abnormal Gait (MP:0001406)
